WNT4
Homo sapiens, Harmonizome dataset Pathway Commons Protein-Protein Interactions

wingless-type MMTV integration site family, member 4. The WNT gene family consists of structurally related genes which encode secreted signaling proteins. These proteins have been implicated in oncogenesis and in several developmental processes, including regulation of cell fate and patterning during embryogenesis. This gene is a member of the WNT gene family, and is the first signaling molecule shown to influence the sex-determination cascade. It encodes a protein which shows 98% amino acid identity to the Wnt4 protein of mouse and rat. This gene and a nuclear receptor known to antagonize the testis-determining factor play a concerted role in both the control of female development and the prevention of testes formation. This gene and another two family members, WNT2 and WNT7B, may be associated with abnormal proliferation in breast tissue. Mutations in this gene can result in Rokitansky-Kuster-Hauser syndrome and in SERKAL syndrome. [provided by RefSeq, Jul 2008] (NCBI Entrez Gene Database, 54361)

Link: http://www.ncbi.nlm.nih.gov/gene/54361
Set type: interacting protein
Association: protein-protein associations from low-throughput or high-throughput protein-protein interaction data
Measurement: association by data aggregation

Genes (38):
TMED5, GNG8, GNG7, PTEN, GNB1, FRZB, GNB2, SAG, SFRP5, GNG10, ARRB1, P2RX4, GNG13, GNG5, SFRP4, GNA15, DVL2, FZD6, GNA11, SFRP2, APP, GNG12, GNG2, DVL1, GNA14,
ARR3, PORCN, GNG4, DVL3, DACT1, GNAQ, GNB3, SFRP1, GNG3, CER1, CTNNB1, GNB4, ARRB2
